Transcription factor: PHOX2A (paired like homeobox 2A)
Species: Homo sapiens
Database: ChEA3 tissue library, skin
Content: genes co-expressed with the factor in samples of this tissue

Co-expressed genes (300):
RPL38P3, RAC1P5, RP11-742D12.1, RP11-585K6.2, RP11-108K3.5, POLB, AC096649.1, AGGF1P3, RP11-302F12.1, SLC35A2, CTD-2272G21.2, RPL32P28, KRT18P38, RP11-553E24.1, RPL7AP3, RP4-583P15.14, RP11-42O15.2, RPS18P1, RP11-311D14.1, RPL12P26, RPL32P33, LTAP1, GRHPR, RP11-306I1.1, RPL22P11,
RPS20P4, RP11-328L11.1, KRT18P21, PPIAP15, RP5-1097F14.1, RP11-159H10.1, RPL23AP91, NT5DC2, CTB-47B11.1, RP11-466F5.3, AKIRIN1, RP11-445N18.3, DUSP22, H3C9P, RP5-828K20.1, GATC, RPL36AP21, RPS17P2, GPHRA, GADD45GIP1, AL022237.3, CHMP2A, RP11-275I14.2, GS1-21A4.2, RP11-599B13.6,
DDX6P2, TMEM54, AC004461.4, CRADD, PDCD5P2, AC092570.3, PDCD5, AC111155.1, HSPD1P5, MRPS10P1, SLC17A8, GALNT4, PTMAP3, RP11-568J23.1, RP4-575N6.2, RP11-200A13.2, FAM161B, IST1, RPS10P5, SC22CB-1E7.1, RP11-289K10.1, FFAR1, RP11-685B14.1, SAP25, AC093142.2,
CTD-2021K4.1, RP3-455J7.3, RP11-255I10.1, AC073072.7, RPS24P18, PCDHB19P, RP11-114H23.3, RPL36AP13, AC092651.1, RP11-356M20.2, RPL7AP34, ANTKMT, TPT1P6, CIB1, RP11-83J16.1, GAPDHP32, RP11-558O12.1, RPL6P25, RP11-165H4.2, RP11-677M14.5, RPS13P2, CLVS1, RPS27AP2, AC009120.8, WDR1,
RP11-242C24.2, RP11-543B16.1, AC008753.3, RP11-435F17.1, CTD-2218G20.1, RPS26P13, GATB, AC006539.2, HGH1, TUBBP6, GALNTL5, RPL7AP30, RPL12P33, AC243756.1, RPL21P107, AC025750.5, CPB1, CLIC1P1, CSRNP2, RP11-290O12.1, RITA1, HMGN2P17, RP11-244J10.1, PPTC7, RHOJ,
PPID, PYROXD1, SPACA7, RP11-134G8.6, GAPDHP67, PDE4DIPP4, SRA1, GAPDHP46, FAR2P3, CCNH, RP11-436H11.1, ISY1, CTD-2651B20.5, RPS2P7, GAPDHP23, RPSAP74, TATDN2, FAM91A3P, PPP1R14D, AC013267.1, ZMYM4, CDAN1, DYNLT4, NCBP2AS2, ANKRA2,
EML5, PFDN2, RP11-564A8.4, CHMP7, RPL7P16, PTMAP8, TNFSF13, YWHABP2, HMGN2, COX7A2, GAPDHP25, ITGB1BP1, TUBBP2, RP11-344H11.5, RPL7P60, ARL2BP, HMGN1P10, AHSA1, RPS20P14, HSP90AA5P, RPL8P2, DGKG, PRRC2B, MYL12AP1, RPL21P123,
INAFM1, RP11-730A19.5, EME1, LAMTOR4, C17orf67, RP11-627K11.1, RP11-74C1.2, RP11-346M5.1, RP5-1174J21.1, COPS9, RP11-10G12.2, RPL23AP34, CIMIP5, CH17-125A10.1, HSP90AA4P, NIN, AGGF1, DHX57, ZNF593, WNT5B, RNF181, RP3-370M22.8, CRLF2, MTCP1, RNF24,
FRMD1, HOXA11, RP11-314A20.1, PRKRIP1, SIGLEC14, RPL13AP7, RSL24D1, PRR23C, ATPAF1, PRLHR, RP11-505K9.4, RBM8A, TERB2, SNRPFP1, HMGB1P12, RP11-141C7.2, ZNF143, CTC-484M2.1, CAPN7, SLC25A28, CTD-2061E19.1, RP11-941H19.1, RP11-355O1.7, NT5C, RP11-447H19.1,
RPL21P10, GAMT, LL0XNC01-116E7.5, AC244489.1, RPL13AP20, AC007365.4, TPT1P9, SYN1, NEGR1, GAPDHP40, R3HDM2, LIME1, RPSAP18, ZNF707, NPIPA8, AC009245.3, AC079250.1, AIRIM, RPS10P16, SHCBP1L, RP11-846F4.6, RP11-140L24.3, NR2F1, GATA2, RPL12P38,
MSL3, GAPDHP68, ANXA11, SREK1, CNTROB, PTMAP5, DPM3, GAPDHP21, ZNF574, PPP1R2B, RP11-872D17.8, RP11-378G13.2, RPL21P135, SKAP2, RP11-33O4.2, RPSAP61, SDHAP3, UBIAD1, ACTBP7, SUSD5, TRAPPC11, CAV2, NAA10, SRF, AC012454.4,
SELENOK, ZNF93, RPS18P12, RBMY2FP, UQCC5, CTC-512J14.7, LRRC14, NOTO, AC005086.1, BAAT, KLF13, ANKZF1, BRDT, CREB3L2, MRPL58, GAPDHP61, FKBP2, DNAJC12, FUS, MFSD2B, TREH, FXR2, RP11-283C24.2, DECR2, IDNK
